Organism: Mus musculus
Source: MSigDB 2026.2.Mm, Mammalian Phenotype Ontology

Members (9):
Npc1, Smpd1, Mexis, Pla2g15, Asah1, Mapkapk2, Abcg1, Adgrf5, Ldlr

Set: MP_ABNORMAL_MACROPHAGE_DERIVED_FOAM_CELL_MORPHOLOGY
any structural anomaly of a type of macrophage containing lipids in small vacuoles and typically seen in atherolosclerotic lesions, as well as other conditions
Exact source: MP:0008243
